Organism: Homo sapiens
Source: ChEA3 tissue library, fibroblast
Content: genes co-expressed with the factor in samples of this tissue

Co-expressed genes (300):
NDUFS7, ZNF75A, HES7, SNHG32, CDC5L, C19orf48P, C12orf57, TAF1D, NPM1P14, CSKMT, TMEM107, RABGGTB, NEK8, SETP5, EIF4A2, RP11-701H24.9, LRRTM3, NOP56, FCGR2A, FSD2, POU2F3, H2BC7, ADCY9, ADGRF3, GAB4,
H2BC12L, UST, H4C16, DBP, GNL3, HNRNPLP2, RP11-2G1.2, SCUBE2, MEMO1P4, BANK1, RP11-15H20.2, RP11-472F14.4, ALG1L1P, RP11-618P17.4, AP3B2, BLTP3A, PMS2P2, OSBPL10, C1QTNF8, SIAE, BRAT1, HNRNPA1P12, UBE2V1P4, AC134915.1, VCY,
VCY1B, H2BC26, GNPTAB, FRG2MP, NAP1L1P2, H2BC15, RP11-419C19.3, RP11-424E7.6, PRR23B, RP11-160C18.2, ZSWIM1, CCAR1, HNRNPA1P73, LMO3, H2BC8, RP11-286N22.8, RP11-39H3.1, SIX6, HSPA8P20, ANKRD13D, HNRNPKP5, MTND5P19, CTD-2013N17.1, GABRD, UBBP3,
H2AC12, HNRNPA1P66, RPL7AP73, PPIL6, WWP1P1, CELF4, CTC-518B2.8, RPL12P40, H4C2, MS4A2, ZNF66, AC004159.1, KRT18P46, RPL12P43, ATP5PBP2, SERAC1, H2BC6, USF1, HINT3, POMC, RBMX, RPL21, POU5F1P2, SFI1, LHX3,
CD3G, ABCB5, TPTE2P2, DRD2, RP11-5N11.1, DMRTA2, EMX2, GPR35, H4C5, CFAP157, RPL23A, BPNT1, YBX2P1, DPP6, CELF3, ZNF638, SLC25A48, KCNMB4, CTBP2P6, RP11-163G10.2, AC091493.1, RPL18AP16, HES3, POU1F1, H4C9,
WDR74, MTHFD2P1, RP11-466F5.9, MTCO1P31, EIF4BP3, TRIM72, SUZ12P1, H4C15, DAW1, RPS12P15, CDKL1, RP11-3L10.3, SCUBE1, RHD, NUS1P3, OPRK1, CHRNA6, SAMD13, EEF1GP8, MAGED4, ERBB3, RP11-215A21.2, AC007283.4, SOX3, PHB2,
RP11-451G4.2, H4C8, CELF5, PGBD4, RP11-152C15.1, RPS3AP46, RP11-39C10.1, CSAG2, RPRML, GCM1, AC092066.6, RP11-286H14.4, SPPL2B, GOLGA2P9, RP11-628J14.1, GFRA2, ZNF320, SCRT2, RP11-540D14.8, OAZ3, H2AC25, RP11-444J21.2, RAB19, MIGA1, NF1P12,
EFR3B, RP11-433A19.2, DPP9, RSRC1, RPS26P2, PRSS44P, H4C1, H3C9P, LYPD4, EIF4EBP2P3, H4C11, MARCKSL1P2, LA16C-3G11.7, RPL17P12, C16orf54, MPZL3, SULT1A1, TUBB8, POTEJ, AC016708.2, AC006026.9, ZNF280A, RP11-486E2.1, PTBP1P, ZNF578,
ACTG1P21, RPL7P9, KBTBD13, ADNP, ZNF414, CHST8, EGLN1P1, RAB12, NIFKP4, ALG14, LYPD8, LRFN2, H2BC18, ATP5F1BP1, FMR1, RP11-685B14.1, PCDHGB6, CACNA1A, ARGFXP1, ZNF268, ZNF333, RANBP1, HNRNPA1P54, KXD1, RTL1,
CTB-95D12.1, CTD-2583A14.10, MSX1, SHF, GDPGP1, LRRC37A, AC002429.5, CGB2, RASGEF1B, HSPA8P11, EIF4EP3, NUGGC, HNRNPA1P53, HTATSF1P1, FKBP9P1, CD6, SERTAD4BP, CCNL1, H2AC15, SLC26A4, GPLD1, RPSAP21, H2BC3, HMGN1P14, FTH1P16,
USP17L10, CCNDBP1, CA15P2, KCNMB1, LRRC4C, STAG2, CTRB2, RP4-575N6.2, SLC29A4, RP11-503N18.5, SFXN5, OR1R1, H2AC21, OR7E10P, METTL16, HOOK2, UBTFL11, H2BC11, TMEM196, RP11-416L21.1, ARGFX, CTD-2062F14.2, ZNRF2P3, LRRTM4, ELAVL3,
ATP5F1AP3, LL0XNC01-131B10.2, RPL13AP2, TRIML2, PCDH17, ICA1L, RP11-603B24.1, RPL23AP40, SLC16A10, XPOTP1, STK31, ZNF483, RSKR, DPP3P2, H3C11, HIGD1AP6, ZNF652, H3C8, H2AC8, HAUS5, CD226, H3C10, RPL12P18, ZNF781, CTD-2369P2.10

Transcription factor: ZBED9 (SCAN domain containing 3)
